Organism: Homo sapiens
Source: Human Reference Atlas ASCT+B tables
Organ: spleen
References: https://doi.org/10.1007/s00418-013-1172-z; https://doi.org/10.1186/s13059-019-1906-x

Gene markers (3):
CD19+ MS4A1+ CD79a+

Protein markers (4):
IgD+/-, CD20+, IgM+, CD27+

Cell type: Memory-Like B Cell, spleen
Located in: Penicillar Arteriole; Sheathed capillary of spleen
